hsa-miR-492
Homo sapiens, Enrichr library TargetScan microRNA 2017

Set type: predicted targets of a microRNA
Resource: http://www.targetscan.org/

Genes (1868):
PLEKHG4B, LBX2, FBXL18, GPC1, CADM4, TPP1, TLR8, SHC4, HEPACAM, FAM169BP, GPR158, IGFALS, RASA3, NDE1, CDK13, MIR646HG, BSN, RPS10-NUDT3, DLC1, TFDP2, ELAPOR2, SNTB2, BCAT2, KBTBD11, SYT11,
STC1, AFF2, TPCN1, USP43, TBC1D22A, ZNF880, FGF11, NPTX2, CREB1, KLK2, IFIT2, OSBPL5, SLC22A23, DCHS1, PALM2AKAP2, NDST1, NUP62, GPATCH8, OTUD6B, PRR14L, GPR143, TMEM185A, PCDHGA2, CDK9, DNAL4,
INPP5E, ANKRD6, ADAMTS15, PRDM16, SLC5A12, BAG1, PDLIM5, FAM174B, CARINH, TIMM44, ADAP1, UBOX5, NCDN, HSD3B2, SELPLG, GP5, APOL6, TMOD2, ASB7, ENPP7, VSX1, PPARD, ETV4, GSG1L, SLC5A10,
KRTAP2-2, MAT2A, ZDHHC8, CYB561D1, SLC7A6, GNA12, FMNL3, RIBC1, CEBPG, DDX23, PNMA3, SAMD10, PCYT2, C1QTNF8, TRAIP, CYYR1, CIITA, FNDC1, OPN1MW, SDF4, PML, ADGRG3, B3GNT9, POU4F1, RPUSD1,
MRPL10, LRRC20, GLYAT, INPP5A, PFKFB2, TNS1, CSMD2, NUCKS1, SCN4A, DDR2, DHODH, BLTP3A, COASY, SPARC, CEP41, STEAP3, MZF1, OSM, PXYLP1, ORMDL3, SPRN, IZUMO4, HCN4, CASP14, FBRS,
RORB, KIAA0040, HPN, SESTD1, COL26A1, VXN, MPV17L2, SCN2B, PURB, PLEKHG4, MTRF1L, MDGA1, BAIAP2, NPLOC4, NR1H2, LCE1C, MED15, KCNN3, PKLR, TMPRSS2, SPOPL, GLT1D1, GJD3, HACD3, ACVR1C,
WNT3A, SOCS3, PIGM, CHRNB3, VWA3A, ANKIB1, TMEM213, KIAA0825, ACSF3, XPO5, SYNDIG1L, RARG, MLLT6, RGS11, NPTX1, IRGQ, ZNF704, TTN, CST6, KLHL6, IL7, LHFPL3, TGFA, LINC00598, CCM2,
ADAMTS2, ZNF585A, LYNX1, LYST, RPP25L, SLC26A4, SNX27, PRKAR1B, GPR55, CTNND2, ZC2HC1C, SH3BP1, MYLK, BTG2, ASB16, ADAM33, OAS3, CYFIP2, PKN3, C2orf72, SBK1, ARHGAP27, RPL28, MAGI3, CSMD1,
GSS, FAM120C, MBD1, CFAP410, PHF20, ZNF365, SCEL, CHRNA3, RHOJ, ADD2, TYSND1, SBF1, NECAB2, GARIN6, KCNK15, KCNB1, RHOF, CERS6, RABL3, PDXP, APH1B, PEF1, RALGAPB, TYRP1, CALCOCO1,
KCNMA1, GPC4, SEMA4B, GPR15LG, ELFN1, CLMN, AXL, TYW5, STX7, MYH7B, POR, LRRC25, ARHGAP36, GPR146, PTPRF, SCRT2, IQSEC1, HLA-DOA, LRCH2, NEURL1B, SLC38A12, FAM216B, CCDC174, DSTYK, ANKH,
SLC31A1, DSC1, SYNGR1, SOX8, MARCHF10, B3GALT6, CCDC149, ACE, NT5C2, MRPS35, SMAD4, APOLD1, TRAPPC4, KCNAB2, CD300LB, VWA1, SLC2A13, PCDHGC3, RHBDL3, CD47, DLX1, SLC30A3, PITPNM2, CORO2A, CYP27C1,
MYO10, NCOR2, GMEB2, UGGT1, NDUFV3, SRGAP3, CAPN5, TDP1, LSS, ADM2, ABTB2, MTFR1L, PRMT2, IGFBP5, ZNF84, INKA2, ARL13B, RBM4, CYP20A1, HOXA7, NKIRAS2, TTC28, MAL, FOXN4, MTMR3,
ORAI3, COPZ2, MED16, PAICS, FCHSD2, LILRA3, FTO, TMPPE, GRM6, BEST1, NSL1, KSR2, CFAP44, RNF216, FBXL19, MAPK1, SERINC5, GIMAP1-GIMAP5, ADAMTS1, SPEF1, CHRNB2, SPN, RAB3D, MED20, FECH,
KIF4A, SUMF1, TBC1D5, MAFF, CACNA1I, SLC1A4, RNF126, CDH13, ELF5, VAPB, ZNF549, SLC6A9, AQP2, EID2B, NSD1, PPFIBP2, MECP2, GK5, SLC35F2, SASH3, SH3KBP1, TMEM170B, ZNF490, TBL1X, SOCS2,
SEC31B, MFAP3L, ADORA1, CDPF1, WDR5B, ATOH8, TPD52, PFKFB3, FLYWCH1, HIVEP2, UHMK1, ST6GAL1, ZBTB40, NR4A3, XPC, KDM1B, OCRL, RAPGEFL1, PRPF31, CYP2W1, FKBP4, ITIH5, COX19, DDX42, TLL2,
RBPMS2, USP24, SELENOV, S100Z, MPRIP, XPNPEP3, NTSR1, ZNF362, NACC2, TTBK1, TMEM140, ADAMTSL1, TMEM61, GABRA4, FBXO32, RXRA, FAHD1, AKNA, STK35, ZFYVE1, TAF5L, SHB, ENTPD5, GNE, BACH2,
TFRC, MMS22L, SCUBE2, TMEM86A, RRN3, MAP3K14, PCDHGA4, DIP2C, LMOD1, SNX20, TBC1D13, HOXD13, TRIM67, SACK1H, LPAR4, DAAM2, PSME4, KIAA1755, PTBP3, CYP7A1, SHISAL1, STC2, ABHD2, AKAP13, ALOXE3,
CMKLR1, MACF1, TRIM48, SLC2A10, DCAF5, IFT22, SLC6A3, RASL10A, NR5A1, TNFRSF21, CHTF8, TNRC18, PCDHGB3, KLF15, TMTC1, SDK1, MRPL11, DPAGT1, DPYSL4, CRX, IHO1, HSD3B1, KCNQ3, ZDHHC18, TTC9,
PSMG3, JPH3, FLCN, TCF20, DESI1, HS2ST1, DNAJB12, ADAM12, CCDC86, CLCN4, RGMA, GPANK1, STK38L, SERPINB5, MPP2, TOR1B, RASL10B, TUB, CSNK1E, ARL10, RNF103, ACP3, TMEM151B, RFX2, HK2,
ADGRD1, COL8A2, BATF2, GRHL2, SLX4, MAP2K7, BSPRY, ASCC3, PTPRB, DAPP1, PAPSS2, RECQL5, CALHM1, MN1, APOL4, C1orf52, OPHN1, PEX39, NACC1, PAN2, CYRIA, FYTTD1, GLIS2, SLC44A1, PTCD1,
PALD1, USP28, DGKI, SLC35B4, PPP2R2A, RPTOR, G3BP2, SLC44A2, NXPH3, DDAH1, PRSS12, PCDHGA12, RAB11FIP4, RNF133, OTUD4, CYP1B1, TMEM169, CCDC144A, PCDHGA11, GPX3, TCP10L2, TTC7A, CNTN2, SIRAL2, ADH1B,
ZBTB45, SLC41A3, PI4K2A, DGKD, ONECUT2, ZNF510, LEP, CILK1, NINJ1, GDNF, CFAP184, WDCP, TMEM43, ENTR1, ZC3H12D, SFT2D3, CIAO3, MXD3, VSX2, PANK3, RGS3, CEACAM1, BAP1, ZNF543, ANKRD52,
FGF23, KLC4, C19orf12, SLC6A19, LY6D, RPRD1A, CRTC1, DNAJC6, LDLRAD3, B3GNT3, NUDT2, ZNF2, ZNF215, COL9A2, DCANP1, CCBE1, RASGRP3, SPTB, ATRN, KRTAP17-1, AGPAT4, MARCHF3, FOXJ1, PPARGC1B, THRA,
PEA15, PNRC2, MCRIP1, POU2F3, SCRN1, ASPH, ZFAND5, CD28, IL17RD, TELO2, SH3BP4, TENM4, NKX2-3, FBXO28, RUFY3, HINFP, WWC1, FGF9, RUNX1, SHISA6, CHST5, GDF11, DHCR24, INTS11, DCLK1,
EP400, TMEM63C, NKAIN1, FGFR1, KPNA6, SIRPB2, RAB3IP, CATSPER3, MMD2, ZNF81, VMA21, GUCD1, ROBO2, TTC22, ALG10B, WDR41, RUNX2, GP9, USP20, ZNRF3, SRPRA, FOXK1, FUT2, CNNM4, KRT71,
VAV2, SARDH, PAG1, CMTM6, APLN, CD44, SYNPO, MARVELD1, FOXL1, PTPRJ, MAPT, LCOR, NUP188, BAZ2A, AGTRAP, OCEL1, RAB11FIP1, ADAM8, HIPK2, OSGIN1, HTR4, SACM1L, CACNA1E, CTPS2, EEF2KMT,
TIMP2, TPCN2, ADARB1, MEGF8, NAA11, BCL2, ITK, NALF2, DNAJB5, LRPAP1, WSCD2, PLEKHA2, PCDHGA9, REXO1L1P, HEMK1, PCDHGA1, ST8SIA5, PC, ABI2, PCDHGA5, B4GALT1, RHBDF2, SPRY3, IRAK3, MRTFB,
TRIM13, FCHO1, FANCI, TGM2, LYSET, SLC11A2, CDC42EP2, TMEM150C, LINC01588, RPH3A, ZNF211, SLC25A42, AGO2, UNKL, TMEM233, FOXO4, CBFA2T3, PLIN1, DCAF7, CALML4, EAF1, TTC19, COL17A1, BBS5, NATD1,
ZNF618, VWA8, ARHGAP44, CPXM2, SVOP, MAP7D3, SREBF1, MARK4, KRT33B, COLQ, SNX33, IL6ST, BTNL3, PRR29, MUC20, NUDT15, HTT, NEK4, TRA2B, NSD2, LTO1, STARD7, NDST2, ANKS1A, LGALSL,
ATP11B, ABCB8, THBD, WDR45B, CDR2L, KCNJ12, GPR179, TMEM119, IVD, C2CD2, GBP6, ZAP70, PLAGL2, CDX2, TCF21, GIPC3, MOB3A, RBMS2, CHST6, ULK1, MAPKBP1, BAHCC1, PIGL, AKT1, SENP1,
RALGAPA1, CLEC4E, PGM2L1, ISY1, PPP1R16B, TMEM33, SF3B3, CLEC4F, STXBP1, FEV, SPIRE1, MISP, KLHL3, HNF1A, TMEM97, ZKSCAN2, MAML1, NAV3, PUS7L, EVI5, TMEM245, KLK4, CD34, RFC3, PGAP1,
FAXC, OLIG1, COX10, CPTP, DHX33, FAM53B, PAK6, PNKD, UBR3, LUZP2, TMEM200B, KSR1, CLDN19, AKAP12, ZCCHC3, SUFU, TBL1XR1, OPA1, UQCRB, SLC24A4, TFEB, CABLES1, FUS, ENDOV, ARL11,
SLC38A5, CNOT7, RHO, ADCY2, THAP3, KCTD2, GABRA1, FAM86B1, FAM110C, CADPS, HSD3B7, ZIC1, SLC39A8, AP1M2, STX11, MROH6, USP30, AGMO, ZFP30, XIAP, BMP8A, AREL1, USP19, OTUD3, SACK1C,
CHST11, TMPRSS11BNL, TM4SF18, UCK2, KLB, ITGB8, SLC12A7, MAGEC1, FADS1, ALG9, SNAPC2, TFEC, YWHAH, ZBED1, IGSF11, ERG, RAX2, GIGYF1, ANKFY1, DLGAP2, RANGRF, SEZ6, CPT1B, KCNA1, NUTM2G,
PDCD6IP, SGSM1, SETDB2, TMEM232, ALDH7A1, KCNT1, VPS37D, S1PR2, AMOTL1, ASB13, TMEM181, FAM170B, MIDN, SLC25A19, AP2B1, CHD9, MTHFR, ADD1, SMYD1, PTGS1, TRPM6, KCTD7, SHPRH, SLC60A2, TECPR2,
OPA3, POLR2G, LPP, IL1RN, RCE1, CLTC, MAU2, MACIR, SGSH, ZFP91, ABHD4, GOLGA3, CYB5R1, PPFIA4, PDXK, ZNF276, RND2, BPIFB4, TUT4, RFT1, UBE2W, DBN1, TCIRG1, PHACTR2, TMEM63A,
ALPG, RBFA, SYNJ2, MOSMO, SRGAP2, C1orf21, SLC66A2, SUCO, RASL12, PCDHGB6, RAB24, PCDH11X, PCDHGA7, ZFP41, SYPL2, ARK2N, BCL2L11, TRPS1, COX15, RAB11FIP3, TMEM50A, SPPL2B, KIF2B, TLK1, VENTX,
GPSM3, HECTD4, ZBTB39, KCTD10, EXOG, AP1S3, ENPP1, ZNF589, PCDHGA6, HARS1, CD4, TFCP2L1, PPP1R8, GATA2, JRK, RNF157, CCDC170, SPSB4, KIF24, CSNK1G1, XYLT1, PTCD3, MAP4, BEST2, NOS3,
ZNF526, TSPAN7, SGSM3, FKBP10, EIF5AL1, CD8B, KRT6B, TSC1, FAM76A, SH3PXD2A, CILP2, NAA60, GAB1, CAMK2G, NCOA1, ULBP1, KY, LZIC, ZNF154, NUDCD3, HEYL, HLA-DQB1, OTX1, PACSIN1, RASEF,
FUT3, SMPD3, FOXS1, SBNO1, CMTM4, PAX8, SPZ1, ADAT2, PARVA, S100A7A, KREMEN1, RTN4R, FAM111A, GIMAP5, PDE4DIP, ECE1, PPP6R1, SFRP1, GNG7, HABP4, TRIM39, TMEM87A, MYBPH, THSD7A, SOX12,
H2BC18, FRMPD4, AMMECR1, EIF3J, KLF11, TMEM74B, MMP19, OVOL1, FUT9, MMP17, RAB43, CHGA, RPAIN, PIK3R2, WNT7A, TSPAN9, ARHGAP28, FBXL20, POT1, GIMAP1, PLCXD3, SLC25A4, AGFG1, SNX1, FAM167A,
CNOT6, SPATC1, SNX21, ERMAP, SPOCK2, TPM1, IL22RA1, LIME1, NAV2, ATP11A, STEAP4, ZBTB20, WNK1, YBEY, PISD, FYCO1, ZNF581, CFAP126, POLR3D, SERPINA4, FXYD3, PLEKHH1, CYBC1, HOXA11, PCDHGA10,
PRRC2B, UNC5C, DGCR2, YDJC, SNX29, RIC3, RIGI, CELSR2, APBA1, DYRK2, MAGI2, PCDHGB7, AIDA, LRP3, PDGFD, STXBP5L, SCN3B, SPAG17, RAX, MKLN1, HP1BP3, FOXD1, STMN3, PRELP, CHFR,
ZNF516, RAD50, INF2, NMT1, DIPK1A, CEACAM19, GMIP, COLGALT1, CPEB3, PRKX, FNBP1, PYCR2, SLC39A7, PPP1R9B, MAGEB16, VAX1, WDR37, ALPK1, PURA, AAR2, HS6ST1, CARM1, ZNF282, VGLL3, PTPN18,
CNPPD1, ANO2, SGPL1, BCL9L, TMEM201, FBXO41, FLRT2, LSP1, MAB21L1, PGAP4, CLDN6, MAFG, HPS5, RREB1, RCC2, H2AB1, TFAP2B, KCTD16, LRRC4B, PAGR1, TYRO3, OPRK1, TRIOBP, PSME3, SEPTIN2,
VIPR2, FGF1, KANK4, LY6H, SNX8, HCN1, TFIP11, TNFRSF10B, PROK1, TAFA5, CCL21, ASPRV1, CLIC5, CTSV, WDR17, C10orf105, CCDC85C, WBP1L, MRPL43, AMFR, AAK1, GIMAP6, MT-TP, PIGQ, GABRE,
PANK1, ARHGEF39, UBE2O, C19orf53, FOXO3, ATF3, STAC2, SCAMP4, TPPP, AHCY, TOR4A, FSTL4, TRIM66, CD5, WNT4, KHNYN, RD3, TMEM229B, EMC4, C1GALT1, KDM5A, TYW3, XPO4, SCG3, VANGL1,
NHERF4, SSTR5, TBX2, COL24A1, ENAH, ZNF287, SPNS2, GNS, TAF1C, SLC45A3, PCDHGA8, PMP2, SAPCD2, TRAPPC9, FMN1, PAK4, SOX7, DENND1B, HEMK2, GPD1L, SCN3A, EPHA8, DBT, FRMD1, ZMAT3,
PPM1M, FAM117A, CDCA8, ARID3B, IQCE, COL18A1, FMOD, ATP6V0D2, POU2F2, DHCR7, LMF1, PRPF40A, SPIN3, UQCR10, PODNL1, MMP11, LPCAT2, CACNG4, SLC9A9, LPGAT1, ZNF780A, C5orf63, TOMM70, HNRNPAB, PPP1R1A,
RNF187, RNF169, SOCS4, TMEM184A, GABRB3, PAPPA, SV2B, GRINA, SOX1, HEG1, ISY1-RAB43, ZFP36, LRFN1, SYS1, KIF21B, FDX1, UBN2, ELMO1, PNMA2, MRPS18A, SLC6A17, NRM, JUP, IGFBP4, PHF8,
ARHGAP29, FAM78A, ADPRS, SEMA5B, TMEM132E, ACSS1, FAM3D, LZTR1, DDN, FAM43A, ATG9B, RNF44, ZFP36L2, NUDT3, TP73, CPA4, SLC8A3, CD83, FOXR2, BARX1, COL13A1, ABL1, CYSRT1, PPP1R3B, CLCC1,
TMEM179, GLG1, ADAM11, GFI1, ERBB4, TMF1, BAIAP2L1, CENPB, ZNF777, CCNI2, SYT2, PANX2, ELOVL6, PLCB3, COL4A4, STUM, SLC25A23, NEDD9, ETF1, CAMKV, DUSP23, SLC6A1, ZC3H11A, LRP2BP, TMPRSS13,
PGGHG, SPON1, PCDHGB1, LATS2, SHISA7, ZZEF1, CCDC141, BMPR2, IGF2BP1, TXLNA, EMB, MARCHF5, EGFR, SAXO6, NAGA, COX6B2, RNF144A, HVCN1, ZHX3, CYB561A3, CCDC40, SH2D1B, NPEPL1, MOB3B, GRK6,
SOX17, COIL, MLX, LMTK2, TEX261, LRRC55, GNPDA1, GGA2, SLPI, POC1B-GALNT4, RNASE9, KLHL30, RHPN1, CUX1, AMBRA1, NAB2, C3orf18, CTBP2, FAM180A, AMIGO2, RNF19A, AOC3, ZSCAN5B, TMCO1, MICAL3,
PREB, LINC02693, ING5, SLC39A9, SDC1, ARRB1, USP46, DSEL, SMARCE1, AP1AR, ARHGAP30, TMCC3, LIF, SSH1, ZNF445, PDCD1, C11orf21, TAOK1, SBSPON, PITX1, DZIP1, BMERB1, PABIR1, AP2M1, ZCCHC17,
UCK1, SLC22A8, MPP7, AMACR, SNAPC4, ETS1, MASP1, IGSF9B, NFATC4, PCDHGB2, RBPJL, SLC46A3, POLR3H, CAPRIN1, PLOD1, CDON, IYD, JMJD6, ROR2, DLG3, DOCK2, ZNF551, PGBD5, ARK2C, TBXT,
ABTB3, SLC12A3, TRIB3, ZBTB7C, IGF1R, DYRK1A, NRIP3, RNF185, CSRNP3, EFNA5, ELFN2, SGCA, WDR81, NUCB1, SLC17A8, DNAJC11, ASH2L, TUSC1, LINC03040, TNNI1, HDLBP, SPMIP8, JAKMIP3, CD109, PLXNA4,
PTAR1, PLXNA2, CD69, STRA6, HDAC11, SNX22, PMM2, RPL10, PELI2, PCLO, C6orf89, CCDC134, ST6GAL2, SLC6A4, EEF1A2, TSKU, DDI1, HLA-DPB1, CTDSP2, LAIR1, SMARCC1, RPS6KA6, RSU1, MMD, LMNB2,
RLN1, NWD2, ZNF395, FAM180B, DAND5, XKR5, TMEM127, POLR2D, LRRC58, PCDHGC4, OLIG3, RNGTT, RPS27L, TLE5, PTPRE, AIRIM, GJB4, EHD1, PLEKHO2, DUSP8, CHIC1, CHD6, KCNG4, HPCAL4, RRP15,
DNAAF11, TBC1D9B, WDR72, KLF5, EDC3, GPR171, ZSCAN29, BSG, CTNS, NOTCH2, GNAL, SLC34A1, PTAFR, AMOT, FAM86C1P, ATG13, ANKRD33B, PRRX1, SLC35E1, CLIP2, ADORA2A, FKBP5, PSMF1, MVB12B, MBOAT7,
TOP3A, CALN1, LYPD6, TSPAN3, ESRP2, OR2C3, HOXB4, COG5, KLHL25, LIN37, ATF7, SH3PXD2B, SH3TC2, RTN4RL1, BEND3, CDC34, RLN2, NCOA7, SCD, LYRM1, PELI3, ABLIM3, MXD4, MXRA7, OAS2,
MCFD2, FHDC1, ZNF737, ITGB1BP1, MATN1, ATP2B3, GORASP1, RBCK1, DNHD1, CCDC93, RGS6, CNOT6L, PACS1, IL17REL, PCDH1, PCDHGA3, TGM4, NEDD4L, GALNT4, KLK3, LAMP5, PPP1R12B, TOX, CBLB, ATP2A3,
ZC3H4, NIBAN1, NUDC, ARIH2, DCLK3, GLYCTK, POP4, LONRF2, CLEC4A, KIF1B, MSC, PPIL1, PTPRT, EPB41L5, MRM3, YIF1B, ASPNAT, GRK1, THOC1, CACNG2, FHIP2B, FAIM2, UBR7, URB1, PCDHB12,
KRTAP10-3, PRDM11, DENND4B, TLN2, SEMA5A, RPS25, JADE2, CORO2B, EIF4EBP2, ELAVL1, PCDHGB5, LPCAT1, NFAT5, A1CF, TYMSOS, WASF2, PCDHGC5, DHX35, CIMAP1D, SLC26A11, S1PR1, CCDC148, RBFOX2, CYS1, VCPIP1,
ZNF664, MOB1B, TAL1, ERBB3, NPSR1, RETN, ABAT, PGR, SYNPO2L, PTGFRN, DPYSL5, PPME1, RPRD1B, CAPZA1, ANKRD13C, TRL-AAG2-3, VSIG10, MAT1A, UBALD2, GRK3, PIM1, SCARF2, RASGEF1A, GJB7, PNO1,
MARCKS, ATP1B4, EHMT1, MCTP2, CDHR3, CGREF1, PIWIL3, ZSCAN23, SPG7, MCF2L, INPP4A, PNPLA5, DRP2, MRPS10, TENM2, PGLYRP4, ELOF1, TAPBP, PPP2R2C, WNT7B, C9, SYN2, DSCR4, ZNF407, FANCC,
BIRC5, IL17RA, MACROH2A2, NDFIP1, CBX2, DRAXIN, AK2, EDA, GM2A, SEC14L2, EMP1, MED22, EIPR1, GRAP, MAD1L1, DNMT3A, ADARB2, AARS2, PHETA2, ZNF629, SLC2A12, PRCD, UBTD1, CACNA1D, ZNF236,
TMEM138, ARFRP1, CUZD1, SLC30A2, F2RL1, GABRG2, ASPHD2, SPATS2L, ZNFX1, GABRB1, SUV39H1, SLC35F6, TCAF1, ATAD2B, ZNF862, SERPINA1, SIAH3, GNAI3, TGFB2, CFAP418, RTL5, ZNF563, OGFOD3, LGI2, C19orf25,
NRIP2, MARCHF2, ALG12, ZER1, KCNE1, NAP1L1, VPS53, ANXA3, NPFF, TAX1BP3, ABHD3, ZBTB2, FUT4, ICAM2, AKIRIN1, ESPNL, PAPOLG, CHI3L1, F13A1, KLLN, CD59, SAMD12, BAG5, TOM1, SLC1A2,
KRTAP10-4, SYTL4, ORAI1, HPSE2, ELOA, SLC25A34, PEX10, FADS2, LFNG, NAT16, SLC12A5, IGFL1, SLC43A2, SRSF10, GLIPR2, SMARCAD1, CLSPN, HTRA2, DTL, PLA2G4C, BMS1, EXD2, SLC9A8, ATP2A2, C2CD2L,
DNMT3B, BCL9, VAPA, INSR, APPL1, NFE2L1, KIAA1549, IKBKE, IFI44L, IQSEC3, SYNM, PLAC4, KLF13, OAZ2, SEPTIN8, HPCAL1, EIF2S1, CEMIP, ARL2, CPLX4, TSPAN10, CDC73, ZDHHC23, TNFAIP1, CDC42SE1,
CYBB, SCRT1, TNFSF4, AMER3, RP9, NECAB3, SH2D2A, RBM8A, ZNF662, FIG4, PARP8, TSHZ2, ZNF701, SPATA13, TMEM120B, CNDP2, TANC2, SRL, DNAJC21, CANX, NR2C2, H2AB3, EMILIN3, RUBCN, RFWD3,
DIPK2B, GOLPH3, CAMSAP1, DZIP1L, OSCAR, CDS2, ANAPC2, ZNF169, ATP5MF-PTCD1, KDELR2, MYOM3, ZSCAN25, ETNK2, ENTREP2, ZNF592, KCTD18, MGAT3, GLIS3, PCDH19, HSH2D, GREM1, GAB3, SNRNP25, FAXDC2, SH2B1,
DNAI1, ZNF780B, MEN1, FPGT, AGPAT3, GRID1, SYT12, IL2RB, GINS4, CA5A, MYH9, KRT80, PCDHGB4, JDP2, KCNS1, NKD1, NRBP2, SLC11A1, FAM151B, PGPEP1, SLC1A3, LRRC27, GDF5, NTRK2, ZFTA,
SERPINA5, LAMTOR5, KRIT1, CPD, MGRN1, RBM33, LAYN, GAB2, USF3, SYT7, CHST3, CALU, P2RY6, KIF6, USP18, STRN, STIP1, DNAL1
